# RIBAVIRIN-DOWN SARS-COV-2-UP-Cluster-1

Organism: Homo sapiens
Source: Enrichr library Enrichr Users Contributed Lists 2020
Set type: gene lists contributed by users
Resource: https://maayanlab.cloud/Enrichr

Genes (80):
- TDRD7 (tudor domain containing 7)
- EPSTI1 (epithelial stromal interaction 1)
- CCL2 (C-C motif chemokine ligand 2)
- LAP3 (leucine aminopeptidase 3)
- MX1 (MX dynamin like GTPase 1)
- CXCL2 (C-X-C motif chemokine ligand 2)
- IRF9 (interferon regulatory factor 9)
- PSG8 (pregnancy specific beta-1-glycoprotein 8)
- TLR3 (toll like receptor 3)
- USP18 (ubiquitin specific peptidase 18)
- UBE2L6 (ubiquitin conjugating enzyme E2 L6)
- IFITM3 (interferon induced transmembrane protein 3)
- DDX60 (DExD/H-box helicase 60)
- IFI35 (interferon induced protein 35)
- CXCL1 (C-X-C motif chemokine ligand 1)
- NMI (N-myc and STAT interactor)
- IFI44L (interferon induced protein 44 like)
- TRANK1 (tetratricopeptide repeat and ankyrin repeat containing 1)
- IFITM2 (interferon induced transmembrane protein 2)
- TRIM14 (tripartite motif containing 14)
- XAF1 (XIAP associated factor 1)
- SP110 (SP110 nuclear body protein)
- DTX3L (deltex E3 ubiquitin ligase 3L)
- B2M (beta-2-microglobulin)
- EIF2AK2 (eukaryotic translation initiation factor 2 alpha kinase 2)
- IFI44 (interferon induced protein 44)
- BST2 (bone marrow stromal cell antigen 2)
- PSG6 (pregnancy specific beta-1-glycoprotein 6)
- CEACAM1 (CEA cell adhesion molecule 1)
- CEACAM6 (CEA cell adhesion molecule 6)
- OASL (2'-5'-oligoadenylate synthetase like)
- USP41P (ubiquitin specific peptidase 41, pseudogene)
- CXCL11 (C-X-C motif chemokine ligand 11)
- GBP5 (guanylate binding protein 5)
- PML (PML nuclear body scaffold)
- SAMD9L (sterile alpha motif domain containing 9 like)
- CCL20 (C-C motif chemokine ligand 20)
- PSG4 (pregnancy specific beta-1-glycoprotein 4)
- SLFN5 (schlafen family member 5)
- LAMP3 (lysosome associated membrane protein 3)
- GBP1 (guanylate binding protein 1)
- IFIT2 (interferon induced protein with tetratricopeptide repeats 2)
- BIRC3 (baculoviral IAP repeat containing 3)
- DHX58 (DExH-box helicase 58)
- PSG9 (pregnancy specific beta-1-glycoprotein 9)
- MX2 (MX dynamin like GTPase 2)
- DUSP1 (dual specificity phosphatase 1)
- RNF19B (ring finger protein 19B)
- PSG1 (pregnancy specific beta-1-glycoprotein 1)
- PSG7 (pregnancy specific beta-1-glycoprotein 7)
- CD274 (CD274 molecule)
- RSAD2 (radical S-adenosyl methionine domain containing 2)
- SOCS1 (suppressor of cytokine signaling 1)
- PSG3 (pregnancy specific beta-1-glycoprotein 3)
- IFIH1 (interferon induced with helicase C domain 1)
- PDZD2 (PDZ domain containing 2)
- HERC6 (HECT and RLD domain containing E3 ubiquitin protein ligase family member 6)
- TRIM69 (tripartite motif containing 69)
- SP100 (SP100 nuclear body protein)
- PLSCR1 (phospholipid scramblase 1)
- CCL5 (C-C motif chemokine ligand 5)
- ISG15 (ISG15 ubiquitin like modifier)
- FSTL3 (follistatin like 3)
- ISG20 (interferon stimulated exonuclease gene 20)
- TICAM1 (TIR domain containing adaptor molecule 1)
- CXCL10 (C-X-C motif chemokine ligand 10)
- TRIM21 (tripartite motif containing 21)
- GBP2 (guanylate binding protein 2)
- GMPR (guanosine monophosphate reductase)
- IFIT1B (interferon induced protein with tetratricopeptide repeats 1B)
- PNPT1 (polyribonucleotide nucleotidyltransferase 1)
- GBP3 (guanylate binding protein 3)
- IFIT3 (interferon induced protein with tetratricopeptide repeats 3)
- BLZF1 (basic leucine zipper nuclear factor 1)
- CEACAM7 (CEA cell adhesion molecule 7)
- IFIT1 (interferon induced protein with tetratricopeptide repeats 1)
- CEACAM5 (CEA cell adhesion molecule 5)
- CXCL3 (C-X-C motif chemokine ligand 3)
- RTP4 (receptor transporter protein 4)
- IRF1 (interferon regulatory factor 1)
